Pathway: Regulation of nuclear SMAD2 3 signaling
Species: Mus musculus
Database: NCI-Nature Pathway Interaction Database, Enrichment Map gene sets
Note: members projected from human orthologs

Genes (80):
Zbtb17, Sap30, Dcp1a, Nr3c1, Hspa8, Tgif1, Nkx2-5, Atf3, Gsc, Dlx1, Cdk2, Foxo3, Ncoa2, Fos, Cdkn2b, Snip1, Med15, Itgb5, Kat2a, Creb1, Serpine1, Hdac1, Ncoa1, Skil, Sp3,
Rbbp7, Myod1, Foxo4, Sin3b, Mef2c, E2f5, Tfe3, Hdac2, Ep300, Pias3, Cited1, Cebpb, Runx2, Rbl1, Smad3, Esr1, Myc, Tfdp1, Tgif2, Smad4, Sin3a, Akt1, Il5, Il10, Pias4,
Rbbp4, Cdkn1a, Smad2, Tcf3, Cbfb, Vdr, Foxh1, Jun, Lamc1, Kat2b, Ifnb1, Foxo1, Gata3, Crebbp, Hnf4a, Ncor1, Col1a2, Atf2, Ctbp1, Foxg1, Cdk4, Ski, Sap18b, Max, E2f4,
Sp1, Ar, Smad7, Irf7, Runx3
